Organism: Homo sapiens
Source: ChEA3 tissue library, colon
Content: genes co-expressed with the factor in samples of this tissue

Co-expressed genes (300):
TRAV8-3, HMGB1P21, RPS10P2, RP11-407P15.1, RP11-236F9.2, BMS1P17, RP11-402L1.12, AC007272.3, ZNF615, TRGV4, ANOS2P, HNRNPA1P76, ACYP2, ZNF790, HNRNPA1P7, BCRP5, RP11-708H21.1, RSL24D1P2, TIRAP, EIF1P7, RP13-726E6.2, RP11-336N8.4, RP11-69I13.1, DRD5P2, DRD5P1,
RPL21P108, HMGB1P12, IGHV3-50, IGKV3-31, RP5-836E8.1, AC138645.1, CTD-2057J6.2, MRPS21P3, THAP12P6, RP11-693J15.3, RAD1P1, AC090453.1, LL22NC03-30E12.11, RP3-452M16.1, BAK1P2, DNAJA1P4, TRAV35, METTL8P1, PTTG3P, CTD-2509G16.1, TXNP2, PSMA2P3, RPS12P2, AC012075.1, TSTD3P,
RP11-382H24.2, HNRNPA1P18, RP11-73B8.2, RP11-159H10.4, RPL35AP32, RPS4Y2, NOP56P2, RPL5P28, RP11-798G7.4, RPL5P31, RP11-326E7.1, RP11-500M8.6, RPS24P7, RP11-508N12.3, CALM1P1, RP11-399N22.3, AKTIP, RP11-641C17.3, CTB-50L17.2, RP11-510M2.7, IGHVII-31-1, GAPDHP15, MORF4L2P1, PPIAP27, HNRNPA1P53,
RP11-57C19.6, THTPA, RP11-185N2.1, CEACAMP9, RP11-267C16.2, AC016292.3, SYNDIG1, ACTP1, AK6P1, NPM1P18, RP11-62E14.2, RP11-574E24.3, RP11-995C19.2, CTD-2651B20.2, TRGV7, AF196972.4, CPNE4, OR7D1P, CTC-422A18.2, RP11-267D19.2, ATP5MC2P3, AC092106.1, RP11-453E17.3, DYNLT3P1, RP11-6L6.2,
RP11-147L13.7, NPM1P48, AC092638.2, VPS11, HSPE1P5, HSPD1P16, SLC25A6P3, DYNLT3P2, AKR1B1P1, PRADC1P1, CTAGE12P, SSPN, RPS5P3, PSMC1P8, RP1-159M24.1, RP4-592A1.2, CTD-2138O14.1, RBBP4P3, RP11-14I17.1, PTP4A1P1, RP11-453D16.2, RP11-388M20.7, AL078584.1, ATP5MC1P7, LRRC74A,
RPL7P60, SINHCAFP2, IFT70A, RP4-560B9.4, RP11-74C1.2, IGLV3-29, HNRNPA1P73, CCNG1P1, PDXDC2P, AC093642.5, ARGFX, RP11-504P24.3, H1-12P, RP4-803A2.2, HMGB1P28, RP11-1223D19.1, CTC-448F2.3, RPL31P35, RP11-3L10.3, TOX, SDHCP3, RNASE4, EEF1B2P8, ZNF550, AC005154.7,
RP11-560I19.2, CDC42P4, RP11-422P24.9, TRGV2, RP11-630D6.1, CTD-2410N18.1, CCDC192, WEE2, CTD-2649C14.1, IGLV3-13, RP11-366I13.3, RP11-643G16.4, BPHL, CCDC175, ADRB3, RP3-370M22.8, BMS1P1, AAMDC, HMGN2P46, RP11-260N14.1, ERLEC1P1, ZNF718, ARPC3P2, TTC23, RP1-182O16.1,
FABP5P12, RPL21P12, PZP2P, NUDT7, DNAI1, TDH, SULT1A3, FADS2B, RP11-739N20.3, AC009518.2, C1QTNF3-AMACR, BCORP1, HNRNPCP10, HSFY2, RP11-213G2.1, RP11-844G16.1, AC002056.3, RP11-119D9.4, OSTCP5, AC092835.2, AC007875.2, RPS4XP3, PPIAP14, CD99P1, RP11-266K4.1,
DNAJB13, RP11-795F19.5, SERTM2, RP11-755J8.1, RPL32P31, SMIM31, OR8T1P, RP5-854E16.2, RPSAP41, UPK1A, AC016582.2, MRPL35P3, CLVS2, ENPP7P2, TTC36, SMIM2, ZNF512, RPL21P42, RP11-141C7.2, RP11-1319K7.1, RP11-195E2.2, CEP164P1, OR52H2P, NBPF5P, OR5BK1P,
ZNF404, DASS-23B5.1, RPL32P34, CTXN2, C5orf67, KIF28P, SERPINA2, ZNF883, CCDC179, GLUD1P6, ENPP7P4, CTD-2313N18.7, OR14A2, DNAJC8P1, DEFB109B, PYY2, RP11-343C2.7, HMGN2P47, BP-2189O9.2, TRGV1, RPL34P34, ZNF705A, GPR79P, PDZK1P1, RP11-481L19.3,
RP11-403I13.4, RFPL1, CTD-2207L17.1, SPDYE18, RP13-210D15.4, DEFB131A, ENPP7P3, DEFB109D, RP11-15B24.3, CTC-295J13.3, ENPP7P7, RP11-303G3.6, AC144568.4, GIMD1, PGBD4P3, SEC22B, ALG1L2, RP11-885B4.2, RP11-382B18.5, RP3-511B24.5, HCG22, RP11-157L3.6, RP11-98L12.2, MOXD2P, RP11-100G15.10,
RBFOX1, RP11-822E23.6, AC130709.1, RP11-369J21.13, AC027612.6, RP1-172N19.1, RP11-508N22.9, CLDN34, ZNF839P1, PPP1R2P1, AC007228.8, NIPA2P1, AC090958.5, SEC16B, TRIM26BP, RP11-481L19.2, RPS21P4, AC131097.4, RP11-262H14.11, RP11-6J24.3, LINC00674, RP11-84A14.6, AC011933.2, AP000620.1, FAM25BP

Transcription factor: ZNF415 (zinc finger protein 415)
